Organism: Homo sapiens
Source: ChEA3 tissue library, lung
Content: genes co-expressed with the factor in samples of this tissue

Co-expressed genes (300):
ADGRA2, LPAR1, HGSNAT, MXRA8, EMILIN1, MRC2, MTHFR, NFATC4, COL6A2, TBC1D20, FHIP2A, RP4-796I17.5, BIVM, MTND2P24, FBN1, ARHGEF40, TBX2, RP11-1109M24.13, SH3GL1, EFEMP2, DDR2, UROS, SCARF2, COL16A1, PCDHGB7,
PCDHGC3, DENND2A, FGFR1, PCOLCE, ZCCHC24, NEDD8-MDP1, NES, ADAMTS2, COL6A1, FBLN5, SERBP1P1, LAMC3, ZBTB47, COL6A3, POLR2M, PALM, DGCR8, LAMA4, GPSM1, PDGFRA, DCHS1, ATP8B2, NDN, PHLDB1, CSPG4,
MMP14, MMP2, KANK2, LOXL1, CRIPTO, KIAA1614, CSDC2, SH3RF3, CASQ1, NICN1, PARVA, SPON2, LTBP1, NAP1L6P, SLC12A4, LRP1, EVA1B, SYDE1, EHD2, TBX5, KIAA1755, COL5A1, POLR3K, CLMP, ITGA5,
ZNF577, COL12A1, FBLIM1, CNRIP1, COL1A2, PNISR, MTCO1P53, NID1, ADAMTS1, TIMP2, RHBG, UNGP1, PIP5K1C, CAVIN1, SGCD, EXT1, FBXL7, ADAMTS7, PCDH18, NUMBL, LGALS1, COL4A2, COL1A1, IL11RA, THBS1,
COL5A3, SLC39A13, SLC37A3, SERPINH1, SH3PXD2A, NPAP1P2, APELA, P3H3, AGPAT4, APEX2, ANXA6, SLC25A41, LRRC17, TMEM119, UPB1, RP11-820K3.3, SSC5D, RBM3, RECK, CCNP, SLC2A10, VAT1L, FOXL1, DNAAF10, PPM1F,
PLPP3, HOXB3, ZNF575, ARHGEF17, SVEP1, FANCE, DKK3, PDGFRB, COL4A1, BHMT2, SIN3B, L3MBTL4, TCF21, CD248, RP11-542C16.2, CLDN19, BDKRB2, PRRX1, OSBPL5, FSTL1, C1R, NID2, MFGE8, MYLK, PRKXP1,
ZNF587B, NPR2, TWSG1, CNTNAP1, WNT5A, OR10V3P, GPR176, LBH, POFUT2, COL13A1, FERMT2, CNN3, MYL9, AC113404.1, GJC2, WLS, ASCC3, BACE1, WDR59, MAGED4B, ZNF101, SEPTIN11, FOXF2, PXDN, DACT1,
ENG, RP11-1109M24.14, TBX3, PSMB7, RSPO1, GALNT9, TMEM158, PGM5P4, TSHZ3, CLIC4, FBLN1, SLC35G5, GAS6, TLN1, CLDN11, MICAL2, PALM2AKAP2, MAP4, ZBP1, ADD1, AZI2, SMTN, LSAMP, COL15A1, FAP,
EVI5L, B3GNT9, CTD-2192J16.17, KREMEN1, ANO4, FIBIN, HGF, KIRREL1, FMNL3, PKD2, LAMB2, TMEM35A, TAGLN, NR2F1, FAM20C, QSOX1, TMTC1, OSR1, FRMD6, F10, TMEM47, MRAS, EPB41L2, LTBP2, DSEL,
ZC3H7B, TRAM2, CCDC71L, ARMCX2, EIF1AD, RAB23, C14orf132, RGMB, LAYN, PCDHGA9, PDZRN3, PDE5A, PCDHGB4, SNX18, CCDC50, CTD-2528L19.3, HS6ST1, NFIX, NAB2, SPARC, CLIP2, ANGPTL2, TRPA1, HEATR4, MOXD1,
CORO2B, CYGB, ZMAT3, PLOD1, RUSC1, PRSS12, CALD1, IRAG1, DIP2C, HES2, SALL1, CCDC80, CTIF, MGAT5, LRCH2, LDB2, ZHX3, FKBP10, SKI, CTTNBP2, CHRM2, ADAMTS15, GNAI2, HTRA1, ROR2,
TCEAL7, CPED1, HCFC2, PNPLA2, F2R, CCN4, PCDHGB5, COL3A1, CCDC8, FILIP1L, IFFO1, PCDHGA7, PAMR1, TBC1D2B, ACTG2, BDKRB1, NTF3, SLFN12, LOX, CDKN1A, FN1, MARVELD1, TEK, RBFOX2, SMPD1

Transcription factor: HIC1 (HIC ZBTB transcriptional repressor 1)
